GO term: 4-hydroxy-3-all-trans-polyprenylbenzoate oxygenase activity
Species: Xenopus laevis
Database: Gene Ontology annotations
Description: Catalysis of the reaction: 4-hydroxy-3-all-trans-polyprenylbenzoate + 2 H+ + O2 + 2 reduced [2Fe-2S]-[ferredoxin] = 3,4-dihydroxy-5-all-trans-polyprenylbenzoate + H2O + 2 oxidized [2Fe-2S]-[ferredoxin].
Identifier: GO:0106364
Parent terms: is a oxidoreductase activity, acting on paired donors, with incorporation or reduction of molecular oxygen, reduced iron-sulfur protein as one donor, and incorporation of one atom of oxygen
Aspect: molecular function
Evidence codes: IEA electronic annotation

Genes annotated directly (2):
- coq6.L (coenzyme Q6 monooxygenase L homeolog): enables, IEA
- coq6.S (coenzyme Q6 monooxygenase S homeolog): enables, IEA
